Organism: Homo sapiens
Source: Enrichr library Rare Diseases GeneRIF Gene Lists
Set type: genes associated with a disease
Resource: https://www.ncbi.nlm.nih.gov/gene/about-generif

Genes (11):
- ACE (angiotensin I converting enzyme)
- BRAF (B-Raf proto-oncogene, serine/threonine kinase)
- CAT (catalase)
- COMT (catechol-O-methyltransferase)
- KIT (KIT proto-oncogene, receptor tyrosine kinase)
- MTOR (mechanistic target of rapamycin kinase)
- PTPN22 (protein tyrosine phosphatase non-receptor type 22)
- SIRT1 (sirtuin 1)
- TH (tyrosine hydroxylase)
- TSC1 (TSC complex subunit 1)
- TSC2 (TSC complex subunit 2)

Gene list: Hypomelanotic disorder
